GO term: negative regulation of oligodendrocyte progenitor proliferation
Species: Sus scrofa
Database: Gene Ontology annotations
Description: Any process that stops or decreases the rate or extent of oligodendrocyte progenitor proliferation.
Identifier: GO:0070446
Synonyms: negative regulation of oligodendrocyte precursor proliferation
Parent terms: is a negative regulation of gliogenesis; is a regulation of oligodendrocyte progenitor proliferation; is a negative regulation of neural precursor cell proliferation
Regulates: negatively regulates oligodendrocyte progenitor proliferation
Aspect: biological process
Evidence codes: IEA electronic annotation; ISS sequence or structural similarity

Genes annotated directly (3):
- CNTFR (ciliary neurotrophic factor receptor): involved in, IEA
- CNTF (ciliary neurotrophic factor): involved in, IEA; ISS
- GDPD2 (glycerophosphodiester phosphodiesterase domain containing 2): involved in, IEA
